intermediate conductance calcium-activated potassium channel activity
Homo sapiens, Harmonizome dataset GO Molecular Function Annotations 2015

Catalysis of the transmembrane transfer of potassium by a channel with a unit conductance of 20 to 85 picoSiemens that opens in response to stimulus by internal calcium ions. Intermediate conductance calcium-activated potassium channels are more sensitive to calcium than are large conductance calcium-activated potassium channels. Transport by a channel involves catalysis of facilitated diffusion of a solute (by an energy-independent process) involving passage through a transmembrane aqueous pore or channel, without evidence for a carrier-mediated mechanism. (Gene Ontology, GO_0022894)

Link: http://amigo.geneontology.org/amigo/term/GO:0022894
Set type: molecular function

Genes (1):
- KCNN4 (potassium calcium-activated channel subfamily N member 4)
